# Rhizomelic chondrodysplasia punctata type 2

Organism: Homo sapiens
Source: Orphanet rare diseases and associated genes

Associated genes (1):
- GNPAT (glyceronephosphate O-acyltransferase): disease-causing germline mutation(s), PMID:21990100

Identifier: ORPHA:309796
Parent terms: is a Rhizomelic chondrodysplasia punctata
